capillary leak syndrome
Xenopus tropicalis, Alliance of Genome Resources disease annotations

A capillary disease characterized by hypotension, hypoalbuminemia, and hemoconcentration resulting from fluid and protein leakage out of capillaries into surrounding tissues.

Identifier: DOID:14400
Synonyms: capillary leak syndromes; Clarkson disease; clinical capillary leak syndrome; systemic capillary leak syndrome
Parent terms: is a capillary disease; is a syndrome
Evidence codes: IEA electronic annotation

Associated genes (1):
- pon2 (paraoxonase 2): implicated via orthology, IEA based on PON1 (Hsa)
